GO term: regulation of axonogenesis
Species: Mus musculus
Database: Gene Ontology annotations
Description: Any process that modulates the frequency, rate or extent of axonogenesis, the generation of an axon, the long process of a neuron.
Identifier: GO:0050770
Parent terms: is a regulation of neuron projection development; is a regulation of anatomical structure morphogenesis
Regulates: regulates axonogenesis
Child terms with annotated genes: regulation of axon diameter (7); regulation of collateral sprouting (24); negative regulation of axonogenesis (59); positive regulation of axonogenesis (100)
Aspect: biological process
Evidence codes: IBA biological aspect of ancestor; IDA direct assay; IEA electronic annotation; IGI genetic interaction; IMP mutant phenotype; ISO sequence orthology; ISS sequence or structural similarity

Genes annotated directly (20):
- Arhgap35 (Rho GTPase activating protein 35): involved in, IMP PMID:11283609; IBA
- Brsk1 (BR serine/threonine kinase 1): involved in, IGI with Brsk2 (occurs in hippocampal neuron) PMID:18268107
- Brsk2 (BR serine/threonine kinase 2): involved in, IGI with Brsk1 (occurs in hippocampal neuron) PMID:18268107
- Cacna1a (calcium channel, voltage-dependent, P/Q type, alpha 1A subunit): acts upstream of or within, IMP (regulates axonogenesis) PMID:572084
- Chn1 (chimerin 1): involved in, IDA PMID:17719550; IMP PMID:17785183
- Efna1 (ephrin A1): acts upstream of or within, IDA PMID:14988728
- Epha4 (Eph receptor A4): involved in, IMP PMID:15537875
- Ephb2 (Eph receptor B2): acts upstream of or within, IDA PMID:14988728
- Ephb3 (Eph receptor B3): involved in, IDA PMID:17719550
- Grin1 (glutamate receptor, ionotropic, NMDA1 (zeta 1)): acts upstream of or within, IMP (regulates axonogenesis) PMID:15745956
- Lrrc4c (leucine rich repeat containing 4C): involved in, IBA; IEA; ISO; ISS PMID:14595443
- Mark2 (MAP/microtubule affinity regulating kinase 2): involved in, ISS; ISO
- Pou3f2 (POU domain, class 3, transcription factor 2): acts upstream of or within, IMP (regulates axonogenesis) PMID:8543156
- Ret (ret proto-oncogene): acts upstream of or within, IMP (regulates axonogenesis) PMID:17553423
- Rufy3 (RUN and FYVE domain containing 3): acts upstream of or within, IMP (occurs in hippocampal neuron) PMID:24720729 | involved in, IBA
- Sipa1l1 (signal-induced proliferation-associated 1 like 1): involved in, IDA PMID:18094260
- Slit2 (slit guidance ligand 2): involved in, IEA
- Ust (uronyl-2-sulfotransferase): acts upstream of or within, IMP (occurs in hippocampal neuron) PMID:20600662
- Wnt3a (WNT family member 3A): acts upstream of or within, IGI with Apc PMID:18716223
- Wnt7a (WNT family member 7A): acts upstream of or within, IDA (regulates axonogenesis) PMID:9405095

Genes annotated directly: involved in, IBA (5):
Pak1, Pak2, Pak3, Tiam1, Tiam2

Genes annotated directly: involved in, ISO (4):
- Cdh2 (cadherin 2)
- Gsk3b (glycogen synthase kinase 3 beta)
- Kif13b (kinesin family member 13B)
- Vim (vimentin)

Further genes annotated to more specific terms (147):
- Ache (acetylcholinesterase)
- Actr3 (ARP3 actin-related protein 3)
- Adcy10 (adenylate cyclase 10)
- Adnp (activity-dependent neuroprotective protein)
- Amigo1 (adhesion molecule with Ig like domain 1)
- Anapc2 (anaphase promoting complex subunit 2)
- Apoe (apolipoprotein E)
- Arhgap32 (Rho GTPase activating protein 32)
- Arhgap4 (Rho GTPase activating protein 4)
- Bcl11a (BCL11 transcription factor A)
- Bdnf (brain derived neurotrophic factor)
- Bmpr2 (bone morphogenetic protein receptor type 2)
- Braf (B-Raf proto-oncogene, serine/threonine kinase)
- Ccr5 (C-C motif chemokine receptor 5)
- Cdh1 (cadherin 1)
- Cdh4 (cadherin 4)
- Cdk5 (cyclin dependent kinase 5)
- Cdkl3 (cyclin dependent kinase like 3)
- Cdkl5 (cyclin dependent kinase like 5)
- Chodl (chondrolectin)
- Cit (citron)
- Cntn2 (contactin 2)
- Crabp2 (cellular retinoic acid binding protein II)
- Ctnnd2 (catenin delta 2)
- Cxcl12 (C-X-C motif chemokine ligand 12)
- Cyfip1 (cytoplasmic FMR1 interacting protein 1)
- D130043K22Rik (RIKEN cDNA D130043K22 gene)
- Dab1 (disabled 1)
- Dbn1 (drebrin 1)
- Dcx (doublecortin)
- Dip2b (disco interacting protein 2 homolog B)
- Disc1 (disrupted in schizophrenia 1)
- Dixdc1 (DIX domain containing 1)
- Draxin (dorsal inhibitory axon guidance protein)
- Dscam (DS cell adhesion molecule)
- Efna5 (ephrin A5)
- Efnb3 (ephrin B3)
- Eif2b2 (eukaryotic translation initiation factor 2B, subunit 2 beta)
- Eif4g2 (eukaryotic translation initiation factor 4, gamma 2)
- Ep300 (E1A binding protein p300)
- Epha7 (Eph receptor A7)
- Fgf13 (fibroblast growth factor 13)
- Fn1 (fibronectin 1)
- Fstl4 (follistatin-like 4)
- Fxn (frataxin)
- Gdi1 (GDP dissociation inhibitor 1)
- Gla (galactosidase, alpha)
- Golga2 (golgin A2)
- Golga4 (golgin A4)
- Hdac6 (histone deacetylase 6)
- Ifrd1 (interferon-related developmental regulator 1)
- Ilk (integrin linked kinase)
- Islr (immunoglobulin superfamily containing leucine-rich repeat)
- Islr2 (immunoglobulin superfamily containing leucine-rich repeat 2)
- Ist1 (IST1 factor associated with ESCRT-III)
- Jup (junction plakoglobin)
- Kel (Kell metallo-endopeptidase)
- L1cam (L1 cell adhesion molecule)
- Limk1 (LIM domain kinase 1)
- Lpar3 (lysophosphatidic acid receptor 3)
- Lrp1 (low density lipoprotein receptor-related protein 1)
- Lrp4 (low density lipoprotein receptor-related protein 4)
- Macf1 (microtubule-actin crosslinking factor 1)
- Mag (myelin-associated glycoprotein)
- Map1b (microtubule-associated protein 1B)
- Map2 (microtubule-associated protein 2)
- Map2k1 (mitogen-activated protein kinase kinase 1)
- Map2k2 (mitogen-activated protein kinase kinase 2)
- Map3k13 (mitogen-activated protein kinase kinase kinase 13)
- Map6 (microtubule-associated protein 6)
- Mapt (microtubule-associated protein tau)
- Mbp (myelin basic protein)
- Megf8 (multiple EGF-like-domains 8)
- Metrn (meteorin, glial cell differentiation regulator)
- Mt3 (metallothionein 3)
- Myo5b (myosin VB)
- Ndel1 (nudE neurodevelopment protein 1 like 1)
- Nefl (neurofilament, light polypeptide)
- Nefm (neurofilament, medium polypeptide)
- Ngf (nerve growth factor)
- Nin (ninein)
- Nrdc (nardilysin convertase)
- Nrp1 (neuropilin 1)
- Ntn1 (netrin 1)
- Ntrk2 (neurotrophic tyrosine kinase, receptor, type 2)
- Ntrk3 (neurotrophic tyrosine kinase, receptor, type 3)
- Omg (oligodendrocyte myelin glycoprotein)
- Pafah1b1 (platelet-activating factor acetylhydrolase, isoform 1b, subunit 1)
- Picalm (phosphatidylinositol binding clathrin assembly protein)
- Plxna3 (plexin A3)
- Plxnb1 (plexin B1)
- Plxnb2 (plexin B2)
- Plxnb3 (plexin B3)
- Plxnc1 (plexin C1)
- Plxnd1 (plexin D1)
- Pou4f2 (POU domain, class 4, transcription factor 2)
- Psen1 (presenilin 1)
- Pten (phosphatase and tensin homolog)
- Ptk2 (PTK2 protein tyrosine kinase 2)
- Ptprs (protein tyrosine phosphatase receptor type S)
- Rgma (repulsive guidance molecule family member A)
- Rnd2 (Rho family GTPase 2)
- Rnf6 (ring finger protein (C3H2C3 type) 6)
- Robo1 (roundabout guidance receptor 1)
- Robo2 (roundabout guidance receptor 2)
- Rtn4 (reticulon 4)
- Rtn4r (reticulon 4 receptor)
- Ryk (receptor-like tyrosine kinase)
- Sema3a (sema domain, immunoglobulin domain (Ig), short basic domain, secreted, (semaphorin) 3A)
- Sema3f (sema domain, immunoglobulin domain (Ig), short basic domain, secreted, (semaphorin) 3F)
- Sema3g (sema domain, immunoglobulin domain (Ig), short basic domain, secreted, (semaphorin) 3G)
- Sema4d (sema domain, immunoglobulin domain (Ig), transmembrane domain (TM) and short cytoplasmic domain, (semaphorin) 4D)
- Sema4f (sema domain, immunoglobulin domain (Ig), TM domain, and short cytoplasmic domain)
- Sema5a (sema domain, seven thrombospondin repeats (type 1 and type 1-like), transmembrane domain (TM) and short cytoplasmic domain, (semaphorin) 5A)
- Sema6c (sema domain, transmembrane domain (TM), and cytoplasmic domain, (semaphorin) 6C)
- Sema6d (sema domain, transmembrane domain (TM), and cytoplasmic domain, (semaphorin) 6D)
- Sema7a (sema domain, immunoglobulin domain (Ig), and GPI membrane anchor, (semaphorin) 7A)
- Shox2 (SHOX homeobox 2)
- Shtn1 (shootin 1)
- Skil (SKI-like proto-oncogene)
- Slit1 (slit guidance ligand 1)
- Slitrk1 (SLIT and NTRK-like family, member 1)
- Smurf1 (SMAD specific E3 ubiquitin protein ligase 1)
- Snap91 (synaptosomal-associated protein 91)
- Spart (spartin)
- Srf (serum response factor)
- Stk11 (serine/threonine kinase 11)
- Stk25 (serine/threonine kinase 25 (yeast))
- Syngap1 (synaptic Ras GTPase activating protein 1 homolog (rat))
- Thy1 (thymus cell antigen 1, theta)
- Tnfrsf12a (tumor necrosis factor receptor superfamily, member 12a)
- Tnr (tenascin R)
- Trak1 (trafficking protein, kinesin binding 1)
- Trak2 (trafficking protein, kinesin binding 2)
- Trim46 (tripartite motif-containing 46)
- Trpc5 (transient receptor potential cation channel, subfamily C, member 5)
- Trpv2 (transient receptor potential cation channel, subfamily V, member 2)
- Tsc2 (TSC complex subunit 2)
- Twf2 (twinfilin actin binding protein 2)
- Ulk1 (unc-51 like kinase 1)
- Ulk2 (unc-51 like kinase 2)
- Vegfa (vascular endothelial growth factor A)
- Wnt3 (WNT family member 3)
- Wnt5a (WNT family member 5A)
- Xk (X-linked Kx blood group antigen, Kell and VPS13A binding protein)
- Zeb2 (zinc finger E-box binding homeobox 2)
- Zfyve27 (zinc finger, FYVE domain containing 27)
